Disease: aggressive cancer
Species: Homo sapiens
Database: DisGeNET, all sources
UMLS: C2945759
Class: Neoplastic Process

Score below 0.1, mostly text-mined (83):
- MYC (MYC proto-oncogene, bHLH transcription factor)
- KLK3 (kallikrein related peptidase 3)
- EWSR1 (EWS RNA binding protein 1)
- TP53 (tumor protein p53)
- PCA3 (prostate cancer associated 3)
- BRAF (B-Raf proto-oncogene, serine/threonine kinase)
- KLF5 (KLF transcription factor 5)
- EPHA2 (EPH receptor A2)
- EIF5A (eukaryotic translation initiation factor 5A)
- ERG (ETS transcription factor ERG)
- FOXO1 (forkhead box O1)
- GLI1 (GLI family zinc finger 1)
- ICAM1 (intercellular adhesion molecule 1)
- IGF1R (insulin like growth factor 1 receptor)
- IL4R (interleukin 4 receptor)
- LMNA (lamin A/C)
- MMP9 (matrix metallopeptidase 9)
- MPO (myeloperoxidase)
- NCAM1 (neural cell adhesion molecule 1)
- NF2 (NF2, moesin-ezrin-radixin like (MERLIN) tumor suppressor)
- NOS2 (nitric oxide synthase 2)
- NRTN (neurturin)
- ODC1 (ornithine decarboxylase 1)
- OSM (oncostatin M)
- P2RX7 (purinergic receptor P2X 7)
- PIN1 (peptidylprolyl cis/trans isomerase, NIMA-interacting 1)
- PKM (pyruvate kinase M1/2)
- PLAG1 (PLAG1 zinc finger)
- POU5F1 (POU class 5 homeobox 1)
- SRGN (serglycin)
- PROS1 (protein S)
- PTEN (phosphatase and tensin homolog)
- PTHLH (parathyroid hormone like hormone)
- PTH1R (parathyroid hormone 1 receptor)
- RET (ret proto-oncogene)
- ROCK1 (Rho associated coiled-coil containing protein kinase 1)
- SATB1 (SATB homeobox 1)
- SDC1 (syndecan 1)
- SDCBP (syndecan binding protein)
- SMARCA1 (SNF2 related chromatin remodeling ATPase 1)
- SSX1 (SSX family member 1)
- SSX2 (SSX family member 2)
- SS18 (SS18 subunit of BAF chromatin remodeling complex)
- STAT3 (signal transducer and activator of transcription 3)
- STK4 (serine/threonine kinase 4)
- ZEB1 (zinc finger E-box binding homeobox 1)
- NKX2-1 (NK2 homeobox 1)
- TTF1 (transcription termination factor 1)
- VEGFA (vascular endothelial growth factor A)
- EZR (ezrin)
- VIPR1 (vasoactive intestinal peptide receptor 1)
- XRCC5 (X-ray repair cross complementing 5)
- YWHAZ (tyrosine 3-monooxygenase/tryptophan 5-monooxygenase activation protein zeta)
- CCDC6 (coiled-coil domain containing 6)
- BAP1 (BRCA1 associated deubiquitinase 1)
- TNFRSF11A (TNF receptor superfamily member 11a)
- SPHK1 (sphingosine kinase 1)
- KLF4 (KLF transcription factor 4)
- NPEPPS (aminopeptidase puromycin sensitive)
- YAP1 (Yes1 associated transcriptional regulator)
- HOXB13 (homeobox B13)
- AGR2 (anterior gradient 2, protein disulphide isomerase family member)
- IGF2BP1 (insulin like growth factor 2 mRNA binding protein 1)
- IGF2BP3 (insulin like growth factor 2 mRNA binding protein 3)
- NUDT5 (nudix hydrolase 5)
- SATB2 (SATB homeobox 2)
- USP22 (ubiquitin specific peptidase 22)
- PHGDH (phosphoglycerate dehydrogenase)
- ATAD2 (ATPase family AAA domain containing 2)
- PSAT1 (phosphoserine aminotransferase 1)
- PRMT6 (protein arginine methyltransferase 6)
- APPL2 (adaptor protein, phosphotyrosine interacting with PH domain and leucine zipper 2)
- PNPLA2 (patatin like domain 2, triacylglycerol lipase)
- TCF7L1 (transcription factor 7 like 1)
- MTDH (metadherin)
- MIR31 (microRNA 31)
- MIR302C (microRNA 302c)
- MIR375 (microRNA 375)
- MIR448 (microRNA 448)
- POU5F1P3 (POU class 5 homeobox 1 pseudogene 3)
- POU5F1P4 (POU class 5 homeobox 1 pseudogene 4)
- SSX2B (SSX family member 2B)
- MIR885 (microRNA 885)
